# positive regulation of NMDA glutamate receptor activity

Organism: Homo sapiens
Source: miEAA, miRPathDB GO Biological process mature

microRNAs (1):
hsa-miR-27a-3p
